Gastrointestinal Mucositis
Homo sapiens, Harmonizome dataset DisGeNET Gene-Disease Associations

Link: https://www.disgenet.org/browser/0/1/0/C0521585
Set type: disease
Association: gene-disease associations curated from genetic association studies
Measurement: genetic association by data aggregation from genome-wide association and other genetic association studies

Genes (92):
- PLG (plasminogen)
- TYMS (thymidylate synthetase)
- SOD2 (superoxide dismutase 2)
- ERCC2 (ERCC excision repair 2, TFIIH core complex helicase subunit)
- IL6 (interleukin 6)
- DCK (deoxycytidine kinase)
- MUC4 (mucin 4, cell surface associated)
- MMP8 (matrix metallopeptidase 8)
- MGMT (O-6-methylguanine-DNA methyltransferase)
- CXCL9 (C-X-C motif chemokine ligand 9)
- PIK3R1 (phosphoinositide-3-kinase regulatory subunit 1)
- RAB8A (RAB8A, member RAS oncogene family)
- LY6G6C (lymphocyte antigen 6 family member G6C)
- MTOR (mechanistic target of rapamycin kinase)
- DST (dystonin)
- SLC7A5 (solute carrier family 7 member 5)
- ZNF24 (zinc finger protein 24)
- YWHAZ (tyrosine 3-monooxygenase/tryptophan 5-monooxygenase activation protein zeta)
- CBR3 (carbonyl reductase 3)
- RPTOR (regulatory associated protein of MTOR complex 1)
- TLR4 (toll like receptor 4)
- CRP (C-reactive protein)
- GCG (glucagon)
- GPT (glutamic--pyruvic transaminase)
- IL34 (interleukin 34)
- CSF2 (colony stimulating factor 2)
- ARRB1 (arrestin beta 1)
- DPYD (dihydropyrimidine dehydrogenase)
- ABCC4 (ATP binding cassette subfamily C member 4 (PEL blood group))
- MTHFR (methylenetetrahydrofolate reductase)
- SMAD7 (SMAD family member 7)
- ABCB1 (ATP binding cassette subfamily B member 1)
- TNF (tumor necrosis factor)
- GLP2R (glucagon like peptide 2 receptor)
- HLA-DRB5 (major histocompatibility complex, class II, DR beta 5)
- MTX1 (metaxin 1)
- HMGB1 (high mobility group box 1)
- IL18 (interleukin 18)
- DHDDS (dehydrodolichyl diphosphate synthase subunit)
- PAEP (progestagen associated endometrial protein)
- SEC14L2 (SEC14 like lipid binding 2)
- CDA (cytidine deaminase)
- IL1RN (interleukin 1 receptor antagonist)
- ATN1 (atrophin 1)
- MYD88 (MYD88 innate immune signal transduction adaptor)
- IL1B (interleukin 1 beta)
- IL1A (interleukin 1 alpha)
- EPHB2 (EPH receptor B2)
- FGF7 (fibroblast growth factor 7)
- CSF1 (colony stimulating factor 1)
- CSF3 (colony stimulating factor 3)
- SFTPD (surfactant protein D)
- TNFRSF11B (TNF receptor superfamily member 11b)
- CHPT1 (choline phosphotransferase 1)
- KLRB1 (killer cell lectin like receptor B1)
- EGFR (epidermal growth factor receptor)
- MPO (myeloperoxidase)
- TNFSF11 (TNF superfamily member 11)
- MAPK1 (mitogen-activated protein kinase 1)
- FOXM1 (forkhead box M1)
- GSTT1 (glutathione S-transferase theta 1)
- HRH2 (histamine receptor H2)
- UGT1A1 (UDP glucuronosyltransferase family 1 member A1)
- VEGFA (vascular endothelial growth factor A)
- KDR (kinase insert domain receptor)
- ERCC1 (ERCC excision repair 1, endonuclease non-catalytic subunit)
- MT1E (metallothionein 1E)
- ABCG2 (ATP binding cassette subfamily G member 2 (JR blood group))
- LOC105371045
- HLA-DRB1 (major histocompatibility complex, class II, DR beta 1)
- IL33 (interleukin 33)
- MUC2 (mucin 2, oligomeric mucus/gel-forming)
- H2AX (H2A.X variant histone)
- BCR (BCR activator of RhoGEF and GTPase)
- IL10 (interleukin 10)
- EMP1 (epithelial membrane protein 1)
- TGFB1 (transforming growth factor beta 1)
- PLA2G1B (phospholipase A2 group IB)
- MBL2 (mannose binding lectin 2)
- XRCC1 (X-ray repair cross complementing 1)
- CD6 (CD6 molecule)
- CYP3A4 (cytochrome P450 family 3 subfamily A member 4)
- IL4 (interleukin 4)
- ZGLP1 (zinc finger GATA like protein 1)
- EHMT1 (euchromatic histone lysine methyltransferase 1)
- BRAF (B-Raf proto-oncogene, serine/threonine kinase)
- GLP1R (glucagon like peptide 1 receptor)
- TRPA1 (transient receptor potential cation channel subfamily A member 1)
- IKZF1 (IKAROS family zinc finger 1)
- NOD2 (nucleotide binding oligomerization domain containing 2)
- IL31RA (interleukin 31 receptor A)
- PLB1 (phospholipase B1)
